# ACTH-independent macronodular adrenal hyperplasia

Organism: Homo sapiens
Source: Alliance of Genome Resources disease annotations
Evidence codes: IAGP association of genotype and phenotype

A primary hyperaldosteronism characterized by multiple bilateral adrenocortical nodules that cause a striking enlargement of the adrenal gland and production of an excess of cortisol.

Associated genes (1):
- KDM1A (lysine demethylase 1A): implicated, IAGP

Further genes annotated to more specific terms (2):
ARMC5, GNAS

Identifier: DOID:0111622
Synonyms: Cushing syndrome due to macronodular adrenal hyperplasia; massive macronodular adrenocortical disease; MMAD
Parent terms: is a primary hyperaldosteronism
Child terms with annotated genes: ACTH-independent macronodular adrenal hyperplasia 1 (1); ACTH-independent macronodular adrenal hyperplasia 2 (1)
